Gene list: SPERMINE
Species: Homo sapiens
Database: Harmonizome dataset DGIdb Drug Targets 2026
Description: A polyazaalkane that is tetradecane in which the carbons at positions 1, 5, 10 and 14 are replaced by nitrogens. Spermine has broad actions on cellular metabolism. (Chemical Entities of Biological Interest Ontology, CHEBI_15746)
Link: https://dgidb.org/results?searchType=drug&searchTerms=SPERMINE
Set type: drug
Association: protein-drug associations by data aggregation and curation
Measurement: association by data aggregation

Genes (9):
- CASP2 (caspase 2)
- TRPM5 (transient receptor potential cation channel subfamily M member 5)
- KCNJ4 (potassium inwardly rectifying channel subfamily J member 4)
- TRPM4 (transient receptor potential cation channel subfamily M member 4)
- CASP3 (caspase 3)
- CASR (calcium sensing receptor)
- DRD1 (dopamine receptor D1)
- CYP2C19 (cytochrome P450 family 2 subfamily C member 19)
- EHMT2 (euchromatic histone lysine methyltransferase 2)
